Organism: Schizosaccharomyces pombe
Source: Gene Ontology annotations
Aspect: biological process
Evidence codes: IMP mutant phenotype

Genes annotated directly (1):
- myo52 (myosin type V): involved in, IMP PMID:23051734

GO term: actin filament bundle retrograde transport
A process of actin filament bundle distribution that results in the arrangement of actin filament bundles from the periphery toward the interior of the cell.
Identifier: GO:0061573
Parent terms: is a actin filament bundle distribution
